membrane fission
Bos taurus, Gene Ontology annotations

A process that is carried out at the cellular level which results in the separation of a single continuous membrane into two membranes.

Identifier: GO:0090148
Synonyms: membrane scission
Parent terms: is a membrane organization
Child terms with annotated genes: mitochondrial membrane fission (2); vesicle scission (1)
Aspect: biological process
Evidence codes: IEA electronic annotation; ISS sequence or structural similarity

Genes annotated directly (4):
- CHMP3 (charged multivesicular body protein 3): involved in, IEA
- SPAST (spastin): involved in, ISS; IEA
- VPS4A (vacuolar protein sorting 4 homolog A): involved in, IEA
- TMCC1 (transmembrane and coiled-coil domain family 1): involved in, IEA

Further genes annotated to more specific terms (3):
DNM2 SLC25A46 DNM1L
